# hypoxanthine biosynthetic process

Organism: Mus musculus
Source: Gene Ontology annotations
Aspect: biological process
Evidence codes: IMP mutant phenotype; ISO sequence orthology

The chemical reactions and pathways resulting in the formation of hypoxanthine, 6-hydroxy purine, an intermediate in the degradation of adenylate. Its ribonucleoside is known as inosine and its ribonucleotide as inosinate.

Genes annotated directly (3):
- Prps1 (phosphoribosyl pyrophosphate synthetase 1): involved in, ISO
- Ada (adenosine deaminase): acts upstream of or within, IMP (occurs in esophagus) PMID:10720488; IMP (occurs in tongue) PMID:10720488; IMP (occurs in stomach proventricular region) PMID:10720488; IMP (occurs in jejunum) PMID:10720488; 2 more
- Prps1l3 (phosphoribosyl pyrophosphate synthetase 1-like 3): involved in, ISO

Further genes annotated to more specific terms (1):
- Hprt1 (hypoxanthine phosphoribosyltransferase 1)

Identifier: GO:0046101
Synonyms: hypoxanthine anabolism; hypoxanthine biosynthesis; hypoxanthine formation; hypoxanthine synthesis
Parent terms: is a purine nucleobase biosynthetic process; is a hypoxanthine metabolic process
Child terms with annotated genes: hypoxanthine salvage (2)
